ZKSCAN8
Homo sapiens, Harmonizome dataset Pathway Commons Protein-Protein Interactions

zinc finger with KRAB and SCAN domains 8.  (NCBI Entrez Gene Database, 7745)

Link: http://www.ncbi.nlm.nih.gov/gene/7745
Set type: interacting protein
Association: protein-protein associations from low-throughput or high-throughput protein-protein interaction data
Measurement: association by data aggregation

Genes (9):
HNF4A, MAX, MYC, PRNP, SRPK1, TAF1, ZNF165, ZNF174, ZNF24
